Effects of PIP2 hydrolysis
Rattus norvegicus, Reactome, Enrichment Map gene sets

Identifier: 10184353
Note: members projected from human orthologs

Genes (24):
Prkce, Dgke, Trpc3, Prkch, Dgkd, Dgki, Dgkk, Mgll, Itpr2, Prkcq, Daglb, Itpr1, Itpr3, Dgka, Dgkq, Dgkz, Prkcd, Abhd6, Trpc7, Dgkg, Dgkh, Abhd12, Dgkb, Dagla
